Organism: Caenorhabditis elegans
Source: Gene Ontology annotations
Aspect: biological process
Evidence codes: IBA biological aspect of ancestor

Genes annotated directly (1):
- magu-2 (MAGUK p55 subfamily member 5): involved in, IBA

GO term: morphogenesis of an epithelial sheet
The process in which the anatomical structures of an epithelial sheet are generated and organized. An epithelial sheet is a flat surface consisting of closely packed epithelial cells.
Identifier: GO:0002011
Parent terms: is a morphogenesis of an epithelium
